Transcription factor: SCAND1 (SCAN domain containing 1)
Species: Homo sapiens
Database: TFLink, small- and large-scale evidence

Targets (1):
ZNF202
